TBP-class protein binding
Schizosaccharomyces pombe, Gene Ontology annotations

Binding to a member of the class of TATA-binding proteins (TBP), including any of the TBP-related factors (TRFs).

Identifier: GO:0017025
Parent terms: is a general transcription initiation factor binding
Aspect: molecular function
Evidence codes: IBA biological aspect of ancestor; IEA electronic annotation

Genes annotated directly (7):
- sua7 (transcription factor TFIIB): enables, IEA; IBA
- taf1 (histone acetyltransferase Taf1): enables, IEA; IBA
- brf1 (transcription factor TFIIIB subunit Brf1): enables, IEA
- ncb2 (transcription corepressor): enables, IBA
- mot1 (TATA-binding protein-associated factor Mot1): enables, IEA
- taf12 (SAGA complex/transcription factor TFIID complex subunit A Taf12): enables, IBA
- toa2 (transcription factor TFIIA complex small subunit toa2): enables, IBA
